plant-type vacuole (part 1 of 2)
Arabidopsis thaliana, Gene Ontology annotations

A closed structure that is completely surrounded by a unit membrane, contains liquid, and retains the same shape regardless of cell cycle phase. An example of this structure is found in Arabidopsis thaliana.

Identifier: GO:0000325
Synonyms: vacuole, cell cycle-independent morphology
Parent terms: is a vacuole
Child terms with annotated genes: protein storage vacuole (23); plant-type vacuole membrane (156); senescence-associated vacuole (1); central vacuole (6)
Aspect: cellular component
Evidence codes: HDA high-throughput direct assay; IBA biological aspect of ancestor; IDA direct assay; ISS sequence or structural similarity; TAS traceable author statement

Genes annotated directly (707):
- AAC1: located in, HDA PMID:17151019
- AAC2: located in, HDA PMID:17151019
- ABCA1: located in, HDA PMID:17151019
- ABCB21: located in, HDA PMID:17151019
- ABCB27: located in, HDA PMID:15539469; HDA PMID:16618929; HDA PMID:17151019
- ABCC1: located in, HDA PMID:15539469; HDA PMID:16618929; HDA PMID:17151019
- ABCC10 (multidrug resistance-associated protein 14): located in, HDA PMID:17151019
- ABCC13: located in, HDA PMID:17151019
- ABCC14: located in, HDA PMID:15539469; HDA PMID:16618929; HDA PMID:17151019
- ABCC2: located in, HDA PMID:16618929; HDA PMID:17151019
- ABCC3: located in, HDA PMID:16618929; HDA PMID:17151019
- ABCC4: located in, HDA PMID:15539469; HDA PMID:16618929; HDA PMID:17151019
- ABCC5: located in, HDA PMID:16618929; HDA PMID:17151019
- ABCC6: located in, HDA PMID:17151019
- ABCC7: located in, HDA PMID:17151019
- ABCC8 (multidrug resistance-associated protein 6): located in, HDA PMID:16618929; HDA PMID:17151019
- ABCI17: located in, HDA PMID:17151019
- ACA11: located in, HDA PMID:15539469; HDA PMID:17151019
- ACA4: located in, IDA PMID:11115896; HDA PMID:15539469; HDA PMID:16618929; HDA PMID:17151019
- ACO1: located in, HDA PMID:15539469
- ACO3: located in, HDA PMID:17151019
- ACT8: located in, HDA PMID:15539469
- ACYB-2 (Cytochrome b561/ferric reductase transmembrane protein family): located in, HDA PMID:15539469
- ADK1: located in, HDA PMID:17151019
- ADL6: located in, HDA PMID:17151019
- ADNT1: located in, HDA PMID:17151019
- AFB2: located in, HDA PMID:17151019
- AGT2: located in, HDA PMID:17151019
- ALDH3H1: located in, HDA PMID:15539469
- ALP: located in, HDA PMID:15539469
- ALPHA-SNAP2: located in, HDA PMID:15539469; HDA PMID:17151019
- ANNAT1: located in, HDA PMID:15539469; HDA PMID:17151019
- ANNAT3: located in, HDA PMID:15539469
- AOC3 (allene oxide cyclase 3): located in, HDA PMID:17151019
- APA1: located in, HDA PMID:15539469
- APPB1: located in, HDA PMID:15539469
- APX3: located in, HDA PMID:17151019
- AQI: located in, HDA PMID:15539469
- ARFA1D: located in, HDA PMID:15539469
- ARFA1E (ADP-ribosylation factor A1E): located in, HDA PMID:15539469
- ARFA1F (ADP-ribosylation factor A1F): located in, HDA PMID:17151019
- ARLA1C: located in, HDA PMID:15539469; HDA PMID:17151019
- ARLA1D: located in, HDA PMID:15539469; HDA PMID:17151019
- ASD1: located in, HDA PMID:15539469
- ASP2 (aspartate aminotransferase 2): located in, HDA PMID:17151019
- AT1G02305: located in, HDA PMID:15539469
- AT1G02816: located in, HDA PMID:15539469; HDA PMID:17151019
- AT1G04040: located in, HDA PMID:17151019
- AT1G04430: located in, HDA PMID:17151019
- AT1G04970 (lipid-binding serum glycoprotein family protein): located in, HDA PMID:15539469; HDA PMID:17151019
- AT1G07080: located in, HDA PMID:15539469
- AT1G07380: located in, HDA PMID:17151019
- AT1G07660: located in, HDA PMID:15539469; HDA PMID:17151019
- AT1G07820: located in, HDA PMID:15539469; HDA PMID:17151019
- AT1G07920: located in, HDA PMID:17151019
- AT1G09010 (glycoside hydrolase family 2 protein): located in, HDA PMID:15539469
- AT1G09870 (histidine acid phosphatase family protein): located in, HDA PMID:17151019
- AT1G10980: located in, HDA PMID:15539469
- AT1G12870: located in, HDA PMID:17151019
- AT1G13040: located in, HDA PMID:17151019
- AT1G14250 (GDA1/CD39 nucleoside phosphatase family protein): located in, HDA PMID:15539469
- AT1G15530: located in, HDA PMID:15539469
- AT1G16820: located in, HDA PMID:15539469; HDA PMID:17151019
- AT1G18070: located in, HDA PMID:15539469
- AT1G18210: located in, HDA PMID:15539469
- AT1G19450: is active in, IBA | located in, HDA PMID:15539469; HDA PMID:17151019
- AT1G20225: located in, HDA PMID:15539469
- AT1G20970: located in, HDA PMID:15539469
- AT1G21680: located in, HDA PMID:15539469; HDA PMID:17151019
- AT1G22060: located in, HDA PMID:15539469
- AT1G22510: located in, HDA PMID:17151019
- AT1G22750: located in, HDA PMID:15539469
- AT1G25570: located in, HDA PMID:15539469
- AT1G26540: located in, HDA PMID:15539469
- AT1G27100: located in, HDA PMID:15539469
- AT1G27400: located in, HDA PMID:17151019
- AT1G27480: located in, HDA PMID:15539469; HDA PMID:17151019
- AT1G28580: located in, HDA PMID:15539469
- AT1G29040: located in, HDA PMID:15539469
- AT1G30470: located in, HDA PMID:17151019
- AT1G30630: located in, HDA PMID:17151019
- AT1G31550: located in, HDA PMID:15539469
- AT1G32410: located in, HDA PMID:15539469
- AT1G33120: located in, HDA PMID:17151019
- AT1G33700: located in, HDA PMID:15539469
- AT1G34030: located in, HDA PMID:15539469; HDA PMID:17151019
- AT1G36050: located in, HDA PMID:17151019
- AT1G47530: located in, HDA PMID:17151019
- AT1G51980: located in, HDA PMID:17151019
- AT1G53210: located in, HDA PMID:15539469; HDA PMID:16618929; HDA PMID:17151019
- AT1G53760: located in, HDA PMID:17151019
- AT1G53770: located in, HDA PMID:17151019
- AT1G54010: located in, HDA PMID:15539469; HDA PMID:17151019
- AT1G54020 (GDSL-like Lipase/Acylhydrolase superfamily protein): located in, HDA PMID:15539469
- AT1G55265: located in, HDA PMID:15539469
- AT1G57720: located in, HDA PMID:15539469
- AT1G61000: located in, HDA PMID:17151019
- AT1G62290: located in, HDA PMID:15539469
- AT1G62600: located in, HDA PMID:15539469
- AT1G62660: is active in, IBA | located in, HDA PMID:15539469; IDA PMID:15539469
- AT1G63010: located in, HDA PMID:16618929
- AT1G64330: located in, HDA PMID:15539469; HDA PMID:17151019
- AT1G64460: located in, HDA PMID:15539469
- AT1G64650: located in, HDA PMID:17151019
- AT1G65270 (ER membrane protein complex subunit-like protein): located in, HDA PMID:17151019
- AT1G65820: located in, HDA PMID:15539469
- AT1G67360: located in, HDA PMID:15539469
- AT1G68070: located in, HDA PMID:17151019
- AT1G69060: located in, HDA PMID:17151019
- AT1G69650: located in, HDA PMID:15539469
- AT1G69840: located in, HDA PMID:15539469; HDA PMID:17151019
- AT1G70770: located in, HDA PMID:17151019
- AT1G71140: located in, HDA PMID:17151019
- AT1G71695: located in, HDA PMID:15539469
- AT1G72140: located in, HDA PMID:17151019
- AT1G72730: located in, HDA PMID:17151019
- AT1G73200: located in, HDA PMID:15539469
- AT1G73950: located in, HDA PMID:15539469
- AT1G75530: located in, HDA PMID:17151019
- AT1G76020: located in, HDA PMID:15539469
- AT1G78230: located in, HDA PMID:15539469
- AT1G78850 (D-mannose binding lectin protein with Apple-like carbohydrate-binding domain-containing protein): located in, HDA PMID:17151019
- AT2G01250 (Ribosomal protein L30/L7 family protein): located in, HDA PMID:17151019
- AT2G01410: located in, HDA PMID:17151019
- AT2G01540: located in, HDA PMID:15539469
- AT2G01690: located in, HDA PMID:17151019
- AT2G01720: located in, HDA PMID:17151019
- AT2G01970: located in, HDA PMID:17151019
- AT2G03510: located in, HDA PMID:17151019
- AT2G04690: located in, HDA PMID:15539469
- AT2G07698: located in, HDA PMID:15539469; HDA PMID:17151019
- AT2G07707: located in, HDA PMID:15539469
- AT2G10450: located in, HDA PMID:17151019
- AT2G16360: located in, HDA PMID:17151019
- AT2G16460: located in, HDA PMID:17151019
- AT2G16510: located in, HDA PMID:17151019
- AT2G17360: located in, HDA PMID:17151019
- AT2G20230: located in, HDA PMID:15539469; HDA PMID:17151019
- AT2G21160: located in, HDA PMID:15539469; HDA PMID:17151019
- AT2G21580: located in, HDA PMID:17151019
- AT2G24420 (DNA repair ATPase-like protein): located in, HDA PMID:17151019
- AT2G27730: located in, HDA PMID:15539469
- AT2G31140: located in, HDA PMID:17151019
- AT2G31610: located in, HDA PMID:15539469; HDA PMID:17151019
- AT2G34480: located in, HDA PMID:17151019
- AT2G34585 (uncharacterized protein): located in, HDA PMID:15539469; HDA PMID:17151019
- AT2G36160: located in, HDA PMID:17151019
- AT2G37190: located in, HDA PMID:15539469
- AT2G38730: located in, HDA PMID:15539469
- AT2G39130: located in, HDA PMID:17151019
- AT2G39300: located in, HDA PMID:15539469
- AT2G40420: located in, HDA PMID:17151019
- AT2G41190: located in, HDA PMID:17151019
- AT2G41470: located in, HDA PMID:15539469
- AT2G43160: located in, HDA PMID:17151019
- AT2G44640: located in, HDA PMID:17151019
- AT2G45260 (myosin-4 protein (DUF641)): located in, HDA PMID:17151019
- AT2G47610: located in, HDA PMID:17151019
- AT2G47710 (Adenine nucleotide alpha hydrolases-like superfamily protein): located in, HDA PMID:15539469
- AT2G48020: located in, HDA PMID:15539469; HDA PMID:17151019
- AT3G03000 (EF hand calcium-binding protein family): located in, IDA PMID:16249341
- AT3G04920: located in, HDA PMID:17151019
- AT3G05500: located in, HDA PMID:15539469
- AT3G06480: located in, HDA PMID:15539469
- AT3G06530: located in, HDA PMID:15539469
- AT3G07180 (GPI transamidase component PIG-S-like protein): located in, HDA PMID:17151019
- AT3G07460 (transmembrane protein, putative (Protein of unknown function, DUF538)): located in, HDA PMID:15539469
- AT3G07470: located in, HDA PMID:15539469
- AT3G07590: located in, HDA PMID:17151019
- AT3G09440: located in, HDA PMID:17151019
- AT3G11130: located in, HDA PMID:17151019
- AT3G11530: located in, HDA PMID:15539469
- AT3G11770: located in, HDA PMID:15539469; HDA PMID:17151019
- AT3G11780: located in, HDA PMID:15539469
- AT3G13000: located in, HDA PMID:15539469
- AT3G14067: located in, HDA PMID:15539469; HDA PMID:17151019
- AT3G14220: located in, HDA PMID:15539469
- AT3G14920: located in, HDA PMID:15539469; HDA PMID:17151019
- AT3G15180: located in, HDA PMID:17151019
- AT3G15710: located in, HDA PMID:17151019
- AT3G16850: located in, HDA PMID:15539469
- AT3G18430: located in, HDA PMID:15539469
- AT3G20390: located in, HDA PMID:15539469
- AT3G21690: located in, HDA PMID:17151019
- AT3G22060: located in, HDA PMID:15539469
- AT3G22530: located in, HDA PMID:17151019
- AT3G22845 (emp24/gp25L/p24 family/GOLD family protein): located in, HDA PMID:15539469
- AT3G23300: located in, HDA PMID:17151019
- AT3G23760: located in, HDA PMID:15539469
- AT3G26590: located in, HDA PMID:15539469; HDA PMID:17151019
- AT3G26720: located in, HDA PMID:15539469; HDA PMID:17151019
- AT3G27240: located in, HDA PMID:17151019
- AT3G27325: located in, HDA PMID:17151019
- AT3G28220: located in, HDA PMID:15539469
- AT3G28480: located in, HDA PMID:17151019
- AT3G28710: located in, HDA PMID:15539469; HDA PMID:16618929; HDA PMID:17151019
- AT3G28715: located in, HDA PMID:15539469; HDA PMID:17151019
- AT3G28960: located in, HDA PMID:17151019
- AT3G30390: located in, HDA PMID:15539469; HDA PMID:17151019
- AT3G32980: located in, HDA PMID:15539469
- AT3G42050: located in, HDA PMID:15539469; HDA PMID:16618929; HDA PMID:17151019
- AT3G43850: located in, HDA PMID:15539469
- AT3G44100: located in, HDA PMID:15539469
- AT3G44330: located in, HDA PMID:15539469; HDA PMID:17151019
- AT3G45930: located in, HDA PMID:15539469; HDA PMID:17151019
- AT3G46320: located in, HDA PMID:15539469; HDA PMID:17151019
- AT3G46960: located in, HDA PMID:15539469
- AT3G47050: located in, HDA PMID:15539469
- AT3G49720: located in, HDA PMID:17151019
- AT3G49910: located in, HDA PMID:17151019
- AT3G51050: located in, HDA PMID:17151019
- AT3G51390: located in, HDA PMID:17151019
- AT3G51730: located in, HDA PMID:15539469
- AT3G52640: located in, HDA PMID:15539469; HDA PMID:17151019
- AT3G53730: located in, HDA PMID:15539469; HDA PMID:17151019
- AT3G53740: located in, HDA PMID:17151019
- AT3G56310: located in, HDA PMID:15539469
- AT3G56350 (Iron/manganese superoxide dismutase family protein): located in, IDA PMID:35193741
- AT3G57020: located in, HDA PMID:15539469
- AT3G57790: located in, HDA PMID:17151019
- AT3G58730 (vacuolar ATP synthase subunit D (VATD) / V-ATPase D subunit / vacuolar proton pump D subunit (VATPD)): located in, HDA PMID:15539469; HDA PMID:16618929; HDA PMID:17151019
- AT3G60040: located in, HDA PMID:17151019
- AT3G60340 (alpha/beta-Hydrolases superfamily protein): located in, HDA PMID:15539469
- AT3G61180: located in, HDA PMID:17151019
- AT3G61260: located in, HDA PMID:15539469
- AT3G62110: located in, HDA PMID:15539469
- AT3G62360: located in, HDA PMID:17151019
- AT3G62550 (Adenine nucleotide alpha hydrolases-like superfamily protein): located in, HDA PMID:15539469
- AT3G62870: located in, HDA PMID:17151019
- AT4G01610: located in, HDA PMID:15539469
- AT4G02370: located in, HDA PMID:15539469; HDA PMID:17151019
- AT4G02620: located in, HDA PMID:15539469; HDA PMID:17151019
- AT4G02840: located in, HDA PMID:17151019
- AT4G08780: located in, HDA PMID:15539469
- AT4G09940: located in, HDA PMID:17151019
- AT4G10060: located in, HDA PMID:15539469
- AT4G11680: located in, HDA PMID:17151019
- AT4G12290: located in, HDA PMID:15539469
- AT4G12650: located in, HDA PMID:17151019
- AT4G13010: located in, HDA PMID:15539469
- AT4G14100: located in, HDA PMID:15539469
- AT4G14385 (histone acetyltransferase subunit NuA4-domain protein): located in, HDA PMID:15539469
- AT4G16190: located in, HDA PMID:15539469
- AT4G16260: located in, HDA PMID:17151019
- AT4G16500: located in, HDA PMID:15539469
- AT4G16660: located in, HDA PMID:17151019
- AT4G16720: located in, HDA PMID:17151019
- AT4G17140: located in, HDA PMID:15539469
- AT4G18030: located in, HDA PMID:17151019
- AT4G20150: located in, HDA PMID:17151019
- AT4G21105: located in, HDA PMID:17151019
- AT4G23670 (Polyketide cyclase/dehydrase and lipid transport superfamily protein): located in, HDA PMID:15539469
- AT4G24430: located in, HDA PMID:17151019
- AT4G24840: located in, HDA PMID:15539469
- AT4G25090: located in, HDA PMID:15539469
- AT4G27020: located in, HDA PMID:15539469
- AT4G27090 (Ribosomal protein L14): located in, HDA PMID:17151019
- AT4G28770: located in, HDA PMID:15539469; HDA PMID:17151019
- AT4G29110: located in, HDA PMID:15539469
- AT4G29260: located in, HDA PMID:15539469; HDA PMID:17151019
- AT4G29680: located in, HDA PMID:15539469
- AT4G29700: located in, HDA PMID:15539469
- AT4G31340: located in, HDA PMID:17151019
- AT4G32470: located in, HDA PMID:17151019
- AT4G32920: located in, HDA PMID:15539469
- AT4G33110 (S-adenosyl-L-methionine-dependent methyltransferases superfamily protein): located in, HDA PMID:17151019
- AT4G33280: located in, HDA PMID:15539469
- AT4G33625: located in, HDA PMID:15539469; HDA PMID:17151019
- AT4G36190: located in, HDA PMID:15539469
- AT4G36195: located in, HDA PMID:15539469; HDA PMID:17151019
- AT4G37190: located in, HDA PMID:17151019
- AT4G37550: located in, HDA PMID:15539469
- AT4G38120: located in, HDA PMID:17151019
- AT4G38350: located in, HDA PMID:15539469; HDA PMID:17151019
- AT5G02240: located in, HDA PMID:17151019
- AT5G02450: located in, HDA PMID:17151019
- AT5G02610: located in, HDA PMID:17151019
- AT5G02870: located in, HDA PMID:17151019
- AT5G05480: located in, HDA PMID:15539469
- AT5G06450: located in, HDA PMID:15539469; HDA PMID:17151019
- AT5G06730: located in, HDA PMID:17151019
- AT5G07090: located in, HDA PMID:17151019
- AT5G07340: located in, HDA PMID:17151019
- AT5G08670: located in, HDA PMID:17151019
- AT5G09510: located in, HDA PMID:17151019
- AT5G10350: located in, HDA PMID:17151019
- AT5G10560 (Glycosyl hydrolase family protein): located in, HDA PMID:15539469; HDA PMID:17151019
- AT5G11560: located in, HDA PMID:15539469; HDA PMID:17151019
- AT5G11700: located in, HDA PMID:15539469
- AT5G11720: located in, HDA PMID:15539469
- AT5G12010: located in, HDA PMID:17151019
- AT5G12950 (proline-tRNA ligase (DUF1680)): located in, HDA PMID:15539469
- AT5G13980: located in, HDA PMID:15539469; HDA PMID:17151019
- AT5G14030: located in, HDA PMID:17151019
- AT5G14120: located in, HDA PMID:15539469; HDA PMID:17151019
- AT5G14430: located in, HDA PMID:17151019
- AT5G15200: located in, HDA PMID:17151019
- AT5G17010: located in, HDA PMID:17151019
- AT5G19760: located in, HDA PMID:17151019
- AT5G19860: located in, HDA PMID:15539469
- AT5G20090: located in, HDA PMID:17151019
- AT5G23820: located in, HDA PMID:15539469; IDA PMID:23903439
- AT5G23920: located in, HDA PMID:15539469
- AT5G24650: located in, HDA PMID:17151019
- AT5G25260: located in, HDA PMID:17151019
- AT5G25265: located in, HDA PMID:17151019
- AT5G27310 (Transcription factor IIS family protein): located in, HDA PMID:17151019
- AT5G28560: located in, HDA PMID:15539469
- AT5G36790: located in, HDA PMID:15539469
- AT5G39380: located in, HDA PMID:17151019
- AT5G39410: located in, HDA PMID:15539469; HDA PMID:17151019
- AT5G40670: located in, HDA PMID:17151019
- AT5G42570: located in, HDA PMID:17151019
- AT5G44020: located in, HDA PMID:15539469
- AT5G46010: located in, HDA PMID:15539469
- AT5G47710: located in, HDA PMID:15539469
- AT5G48570: located in, HDA PMID:15539469
- AT5G49760: located in, HDA PMID:15539469
- AT5G50370: located in, HDA PMID:17151019
- AT5G51570: located in, HDA PMID:15539469; HDA PMID:17151019
- AT5G52450: located in, HDA PMID:17151019
- AT5G53960: located in, HDA PMID:17151019
- AT5G54400: located in, HDA PMID:17151019
- AT5G54870: located in, HDA PMID:15539469
- AT5G55400: located in, HDA PMID:15539469
- AT5G57655: located in, HDA PMID:15539469; HDA PMID:17151019
- AT5G58150: located in, HDA PMID:15539469
- AT5G59690: located in, HDA PMID:15539469; HDA PMID:17151019
- AT5G59850: located in, HDA PMID:17151019
- AT5G59970: located in, HDA PMID:15539469; HDA PMID:17151019
- AT5G60160: located in, HDA PMID:17151019
- AT5G60390: located in, HDA PMID:15539469
- AT5G61170: located in, HDA PMID:15539469
- AT5G61820: located in, HDA PMID:15539469
- AT5G62200: located in, HDA PMID:17151019
- AT5G64870: located in, HDA PMID:15539469
- AT5G65760: located in, HDA PMID:15539469
- ATBETAFRUCT4: is active in, IBA | located in, HDA PMID:15539469; IDA PMID:15539469
- ATMS1: located in, HDA PMID:17151019
- atp8: located in, HDA PMID:15539469
- ATPQ: located in, HDA PMID:17151019
- AVA-P2: located in, HDA PMID:17151019
- AVP1: located in, HDA PMID:15539469; HDA PMID:16618929; HDA PMID:17151019
- AXR4: located in, HDA PMID:17151019
- BBC1: located in, HDA PMID:17151019
- BCB: located in, HDA PMID:15539469
- BEH1: located in, HDA PMID:15539469
- BGAL9: located in, HDA PMID:15539469; HDA PMID:17151019
